Organism: Homo sapiens
Source: Harmonizome dataset Pathway Commons Protein-Protein Interactions
Set type: interacting protein
Association: protein-protein associations from low-throughput or high-throughput protein-protein interaction data
Measurement: association by data aggregation

Genes (176):
AMER1, RPS27A, CDK1, ANAPC4, TUBA4A, HNF4A, PELO, SUFU, USP14, CCNA2, SMAD9, UBE2D1, ABCF1, PPFIA1, PTPN2, RNF185, SRPRB, UBD, FZR1, PPP2R1A, HECW1, SEM1, DYNC1I2, OAZ3, TAF1,
BTRC, PSMC3, PSMA5, PPP2R5E, PSMD3, RAD23B, PPP2CA, PSMD12, INO80, PRICKLE1, REL, CDC27, GSK3B, PRKN, ANAPC5, PSMB3, ANAPC10, PSMB1, RPS21, ADRM1, CUL5, PPP2R5A, MCC, PSMC5, PPP2R5C,
BUB3, UBA52, PSMD14, PSMD6, UBE2C, TNKS2, CCNE2, DHX9, UBB, PSMA7, ECPAS, SKP2, NOS2, PSMB7, TXNL1, APC, PSMA8, RGPD6, RUVBL2, PSME4, NAP1L1, RNF146, PSMB4, PSME3, TUBB1,
ITCH, RAD23A, PSMC1, HNRNPD, MAX, BUB1B, RBX1, PSMC6, KCMF1, PPP2R5D, RPS12, PSMD2, ELOC, ANAPC2, PSMA1, RELA, PSMB8, HSPA8, CDC26, HSPA1B, MCRS1, KLHL12, TRAF6, AXIN1, ARF6,
CUL3, NFKB1, CCNA1, ANAPC1, CCNE1, HSPA2, PPP2R5B, CUL1, PSMD13, PPP2R1B, CKS1B, ACTR5, PPP2CB, REX1BD, MYC, PSMD10, CDK2, UCHL5, INO80C, INO80E, PSMA3, KTN1, PSMA4, PSMB5, ACTL6A,
MAD2L1, BAG3, NFRKB, PSMD1, ANAPC11, SUCLA2, PSMD7, MSH6, NUMB, OAZ2, CDC23, MAP2, HNRNPA0, GLI3, PAAF1, DCLRE1B, PSMD11, OAZ1, TP53BP1, CSNK1A1, YY1, PSMB6, INO80B, SMURF2, PSMD4,
ACTR8, RUVBL1, SMAD2, TNKS, PSMA2, PSMC4, PSMC2, ANAPC7, DYNC1LI1, CDC20, UBE2E1, UBC, INO80D, TFPT, HSPA5, PFDN5, RPS8, CDC16, RNF11, TUBG1, SKP1, ELOB, SUMO2, PSMD5, PSMB2,
PSMA6

Set: PSMD8
proteasome (prosome, macropain) 26S subunit, non-ATPase, 8. The 26S proteasome is a multicatalytic proteinase complex with a highly ordered structure composed of 2 complexes, a 20S core and a 19S regulator. The 20S core is composed of 4 rings of 28 non-identical subunits; 2 rings are composed of 7 alpha subunits and 2 rings are composed of 7 beta subunits. The 19S regulator is composed of a base, which contains 6 ATPase subunits and 2 non-ATPase subunits, and a lid, which contains up to 10 non-ATPase subunits. Proteasomes are distributed throughout eukaryotic cells at a high concentration and cleave peptides in an ATP/ubiquitin-dependent process in a non-lysosomal pathway. An essential function of a modified proteasome, the immunoproteasome, is the processing of class I MHC peptides. This gene encodes a non-ATPase subunit of the 19S regulator. A pseudogene has been identified on chromosome 1. [provided by RefSeq, Jul 2008] (NCBI Entrez Gene Database, 5714)
Link: http://www.ncbi.nlm.nih.gov/gene/5714
